Organism: Rattus norvegicus
Source: Gene Ontology annotations
Aspect: biological process
Evidence codes: IMP mutant phenotype; ISO sequence orthology

Genes annotated directly (3):
- Igf2bp1 (insulin-like growth factor 2 mRNA binding protein 1): involved in, IMP PMID:14614102
- Prpf6 (pre-mRNA processing factor 6): acts upstream of or within, ISO
- Yy1 (YY1 transcription factor): acts upstream of or within, ISO

Further genes annotated to more specific terms (125):
A1cf, Alyref, Arc, Atm, Atr, Borcs5, Caprin1, Casc3, Cct2, Cct4, Chtop, Chtopl1, Ckap5, Cpeb1, Da2-19, Ddx25, Ddx39a, Ddx39b, Dkc1, Eif4a3, Eif4e, ENSRNOG00000069815, Eny2, Fbl, Fmr1,
Fubp3, Fxr1, Fxr2, Fyttd1, Gle1, Gle1l1, Hnrnpa2b1, Hnrnpa3, Hnrnpu, Htt, Iws1, Kif5c, Kpnb1, LOC100911361, LOC120096281, LOC134485936, Magoh, Mapt, Mcm3ap, Mrpl18, Ncbp1, Ncbp2, Ncbp3, Nop58, Nup107,
Nup133, Nup153, Nup155, Nup160, Nup188, Nup214, Nup62, Nup62cl, Nup85, Nup88, Nup93, Nup98, Nutf2l1, Nxf1, Nxf2, Nxf3, Nxf5, Nxf7, Nxt1, Nxt2, Pabpn1, Pcid2, Peg10, Phax, Pih1d1,
Pnpt1, Poldip3, Pom121, Pom121l2, Qki, Rae1, Ran, Rasl2-9, Rbm15b, Rbm33, Rbm8a, Rftn1, Rftn2, Sarnp, Sem1, Sidt1, Sidt2, Slbp, Slbpl, Snupn, Srsf3, Ssb, Ssbl1, Stau1, Stau2,
Tcp1, Tgfbr2, Thoc1, Thoc2, Thoc2l, Thoc3, Thoc5, Thoc6, Thoc7, Tomm20, Tomm20l, Tpr, Tst, Wrap53, Xpo1, Xpo5, Xpot, Ybx1, Ythdc1, Zc3h11a, Zc3h11d, Zfp36, Zfp36l1, Zfp385a, Znhit6

GO term: RNA localization
A process in which RNA is transported to, or maintained in, a specific location.
Identifier: GO:0006403
Synonyms: establishment and maintenance of RNA localization; RNA localisation
Parent terms: is a macromolecule localization
Child terms with annotated genes: intracellular mRNA localization (10); snoRNA localization (4); establishment of RNA localization (107); telomerase RNA localization (1); RNA localization to nucleus (5); RNA localization to chromatin (1)
